MACO1 (Homo sapiens): relations recorded in MSigDB transcription factor motif sets

MACO1 has its expression controlled by ATF2; ATF4; DBP; EGR1; EGR4; ESR1; ETV4; FOXF2; FOXN1; FOXO4; HIF1A; HLF; KAT2B; LEF1; LMO2; MAZ; MEF2A; NFE2; NFE2L2; NFIL3; SP1; SPZ1; SRY; STAT5A; TBP.
MACO1 has its expression controlled by TFCP2; TFDP1; VDR.